microRNA set: metanephros development
Species: Mus musculus
Database: miEAA, miRPathDB GO Biological process mature

microRNAs (1):
mmu-miR-1949
